Disease: Papillary cystic tumor
Species: Homo sapiens
Database: DisGeNET, all sources
UMLS: C0334357
Class: Neoplastic Process

Score below 0.1, mostly text-mined (9):
- CTNNB1 (catenin beta 1)
- CCND1 (cyclin D1)
- CDH1 (cadherin 1)
- CSF3 (colony stimulating factor 3)
- EGF (epidermal growth factor)
- IL10 (interleukin 10)
- SERPINA1 (serpin family A member 1)
- VIM (vimentin)
- CASK (calcium/calmodulin dependent serine protein kinase)
